Organism: Homo sapiens
Source: Harmonizome dataset Reactome Pathways 2024
Set type: pathway
Association: protein-pathway associations from curated pathways
Measurement: association by literature curation

Genes (10):
EP300 SIRT1 TXNIP FOXO4 TXN KAT2B FOXO3 CREBBP SIRT3 FOXO1

Set: Regulation of FOXO transcriptional activity by acetylation
Link: https://reactome.org/PathwayBrowser/#/R-HSA-9617629
